Organism: Homo sapiens
Source: miEAA, GO Annotations indirect mature

microRNAs (22):
hsa-let-7a-2-3p hsa-let-7c-3p hsa-let-7g-3p hsa-miR-124-3p hsa-miR-1286 hsa-miR-130b-5p hsa-miR-214-3p hsa-miR-335-5p hsa-miR-3619-5p hsa-miR-410-3p hsa-miR-4753-3p hsa-miR-4768-5p hsa-miR-484 hsa-miR-493-5p hsa-miR-6165 hsa-miR-624-3p hsa-miR-6809-3p hsa-miR-6832-3p hsa-miR-6833-3p hsa-miR-761 hsa-miR-8083 hsa-miR-92a-3p

microRNA set: auditory receptor cell fate commitment (GO:0009912)
